GO term: gamma-delta T cell activation
Species: Mus musculus
Database: Gene Ontology annotations
Description: The change in morphology and behavior of a gamma-delta T cell resulting from exposure to a mitogen, cytokine, chemokine, cellular ligand, or an antigen for which it is specific.
Identifier: GO:0046629
Synonyms: gamma-delta T lymphocyte activation; gamma-delta T-cell activation; gamma-delta T-lymphocyte activation
Parent terms: is a T cell activation
Child terms with annotated genes: gamma-delta T cell differentiation (7); gamma-delta T cell proliferation (1)
Aspect: biological process
Evidence codes: IDA direct assay; IMP mutant phenotype

Genes annotated directly (3):
- Jaml (junction adhesion molecule like): involved in, IDA PMID:20813954
- Itk (IL2 inducible T cell kinase): involved in, IMP PMID:23562159
- Cxadr (coxsackie virus and adenovirus receptor): involved in, IDA PMID:20813954

Further genes annotated to more specific terms (8):
- Sox13 (SRY (sex determining region Y)-box 13)
- Scart2 (scavenger receptor family member expressed on T cells 2)
- Ccr9 (C-C motif chemokine receptor 9)
- Alkbh5 (alkB homolog 5, RNA demethylase)
- Tcf7 (transcription factor 7, T cell specific)
- Jag2 (jagged 2)
- Gpr18 (G protein-coupled receptor 18)
- Scart1 (scavenger receptor family member expressed on T cells 1)
